# actin filament bundle assembly

Organism: Caenorhabditis elegans
Source: Gene Ontology annotations
Aspect: biological process
Evidence codes: IBA biological aspect of ancestor; IDA direct assay; IEA electronic annotation; IMP mutant phenotype

The assembly of actin filament bundles; actin filaments are on the same axis but may be oriented with the same or opposite polarities and may be packed with different levels of tightness.

Genes annotated directly (7):
- frg-1 (Protein FRG1 homolog): involved in, IDA PMID:20215405
- ipla-2 (Intracellular phospholipase A2): involved in, IBA
- ani-1 (Anillin-like protein 1): involved in, IDA PMID:25843030
- tag-273 (LIM zinc-binding domain-containing protein): involved in, IBA
- ipla-3 (Phospholipase A(2);phospholipase A2): involved in, IBA
- syg-1 (Ig-like domain-containing protein;Synaptogenesis protein syg-1): involved in, IMP (occurs in HSN) PMID:24439377
- plst-1 (Calponin-homology (CH) domain-containing protein): involved in, IEA

Identifier: GO:0051017
Parent terms: is a cellular component assembly; is a actin filament bundle organization
